cortical cytoskeleton organization
Saccharomyces cerevisiae S288C, Gene Ontology annotations

A process that is carried out at the cellular level which results in the assembly, arrangement of constituent parts, or disassembly of cytoskeletal structures in the cell cortex, i.e. just beneath the plasma membrane.

Identifier: GO:0030865
Synonyms: cortical cytoskeleton organisation
Parent terms: is a cytoskeleton organization
Child terms with annotated genes: cortical actin cytoskeleton organization (49)
Aspect: biological process
Evidence codes: IBA biological aspect of ancestor

Genes annotated directly (1):
- RHO5 (Rho family GTPase RHO5): involved in, IBA

Further genes annotated to more specific terms (49):
- ABP1 (Abp1p)
- ACT1 (actin)
- AIM3 (Aim3p)
- AKL1 (serine/threonine protein kinase AKL1)
- ARC15 (Arc15p)
- ARC18 (Arc18p)
- ARC19 (Arc19p)
- ARC35 (Arc35p)
- ARC40 (Arc40p)
- ARK1 (serine/threonine protein kinase ARK1)
- ARP2 (actin-related protein 2)
- ARP3 (actin-related protein 3)
- BNI1 (formin BNI1)
- BNR1 (formin BNR1)
- CDC11 (septin CDC11)
- CDC12 (septin CDC12)
- CHC1 (clathrin heavy chain)
- CHS2 (chitin synthase CHS2)
- EDE1 (Ede1p)
- ENT1 (epsin)
- ENT2 (epsin)
- ENT4 (Ent4p)
- FMP45 (Fmp45p)
- GID12 (Gid12p)
- HOF1 (formin-binding protein HOF1)
- IQG1 (Iqg1p)
- LDB17 (Ldb17p)
- MLC1 (Mlc1p)
- MLC2 (Mlc2p)
- MSS4 (1-phosphatidylinositol-4-phosphate 5-kinase)
- MYO1 (myosin 1)
- PAN1 (actin cytoskeleton-regulatory complex protein PAN1)
- PFY1 (profilin)
- PRK1 (serine/threonine protein kinase PRK1)
- RVS167 (amphiphysin)
- SCD5 (Scd5p)
- SHS1 (septin SHS1)
- SLA1 (cytoskeletal protein-binding protein SLA1)
- SLA2 (Sla2p)
- SPR28 (septin SPR28)
- STT4 (1-phosphatidylinositol 4-kinase STT4)
- SUR7 (Sur7p)
- SWF1 (palmitoyltransferase SWF1)
- SYP1 (Syp1p)
- TPM1 (tropomyosin TPM1)
- TPM2 (tropomyosin TPM2)
- TWF1 (twinfilin TWF1)
- YNL194C (uncharacterized protein)
- ZIP1 (Zip1p)
